Set: PMC8987207-DataSheet 1.xls-TF Targets Fig 2A-EGR1 DC ChIP-seq EGR1
Species: Homo sapiens
Database: Enrichr library Rummagene transcription factors
Study: PMC8987207
Set type: gene sets mined from supplementary tables of open-access papers
Resource: https://rummagene.com/

Genes (1471):
CFAP43, REL, RAB33B, UBE2E1, PIK3CG, ATP5F1B, ACTR3B, EIF4G1, RIF1, GRM4, RPS29, AFP, CNIH3, LILRB5, PKD2L1, CCNG1, TPK1, GSTCD, LEPR, VWF, KDM7A, NABP1, HIGD2A, PDPK2P, HORMAD2,
SCYL1, EXO1, ESYT3, GNG4, FGGY, TNFSF15, ANO4, RGS6, ADAMTSL3, DNAJB6, AMBRA1, DOC2B, KDM2A, SMYD3, PDE4A, SLC23A3, SYMPK, AZIN1, MAP3K14, ATP6V1C1, TEKT3, HS3ST6, PEMT, DNMT3A, ZFHX3,
LIF, SBNO1, SDR42E1, RFT1, GSDMC, LAIR1, DNAJB12, MRTFB, CASTOR3P, GDF11, NENF, CDH20, MPP7, RFTN2, MYLK4, SYT1, MPHOSPH6, IL12A, JARID2, UNC5B, TMEM212, SLC41A2, NUDT16L1, OPN1MW, TRAF1,
MGAT3, WWOX, S100A9, PSD3, POLD4, SLX4, CIDEC, ACSBG2, STK38L, TMEM70, SRCIN1, ARL5B, L2HGDH, TMEM232, GPRC5D, NXPH4, JAG1, TBC1D7, UBTF, RETREG2, DLG2, C1S, MBP, ARL6IP4, OXGR1,
ZC3H12D, KIF1B, GJB5, HOOK3, SNAPIN, TRIM64C, TSC22D1, PRMT2, MSH2, PHF2, DPF1, MAGEA9, ATP6V1B2, CHRM1, LHFPL2, MRPS10, NADK, ASB9, GP2, RBPMS2, IL6, CDCA7L, MEGF9, NKAIN1, EEA1,
DDX31, TMEM26, RUNDC3A, ZFR2, PABPC3, ANKRD6, BTBD2, ACSM1, IRS1, RNF213, COX20, SLC35B1, NSG1, SPPL3, RCOR2, RCC1, INTS11, PLA2G4A, CUX2, CNTROB, ZFAND5, ARID3B, POLR1A, SYNPR, GFRA4,
TIMELESS, GALNT18, KLHDC8B, TEAD1, UBALD1, WBP2NL, TFF1, PI4KA, SKAP1, COL15A1, ERI3, KLHL18, ZNRF3, EMP1, GALNTL5, SLC30A2, LRRFIP2, NIPSNAP3B, EIF3CL, SLC12A5, CADM4, SRGAP1, CD160, SYNJ2, ACOT12,
CCDC89, PDIK1L, FSIP1, GATA1, RBM4B, PSMG1, GNG13, SPECC1, VEGFA, REG4, ROCK1, SZT2, KCTD3, POFUT1, LSM2, UPF2, SYNRG, TNK1, AGA, CEP70, GLIS3, INPP4B, POLR1C, STK35, SREK1,
MINDY3, SESN1, LILRA6, NAF1, BCKDHB, ULK3, CHRNE, RAB10, SPATS1, CABP1, ANKRD55, MAGEA1, LILRA4, RASSF6, TMEM67, UBL7, MTMR4, NCOR1, CHST3, SLC2A7, PARD6B, TNFRSF19, TRPV4, LRRC17, MIP,
CD9, FREM2, SLC38A5, CDKN1A, SGCZ, ASGR2, RAB32, CBX6, ATF7, LUC7L2, SDK2, IRF5, TRAPPC8, RNASEH2B, RNF182, CYP1A2, SMG6, ADORA1, LZTS3, WSCD2, RND3, TACSTD2, KIF26B, CYP11A1, TM7SF3,
POLDIP3, CNTN2, ORC4, AK8, TMEM25, SLC5A8, SLC44A1, IFT81, MTMR2, KLF9, MKNK2, KDM4B, TTLL12, TMPRSS9, TAGAP, BPIFB3, ALDH1A3, ATP5MG, ADAM12, MAPK1, ITPKA, LGALS3BP, DCDC2C, UBASH3B, TUBA4A,
ITPR1, ATF4, WAC, ETFA, PCGF5, ATP13A1, SIAH3, SSBP3, FBXO47, DLGAP1, RAPGEF6, FAM53A, SCN1A, NPAS4, TXNRD2, LITAF, FAM131C, CLDN11, NFKBIZ, ARAP3, PHLDB3, N4BP2L1, DNM1L, RABGAP1L, CPM,
SHISA2, PDE6A, PCDH7, GABRR1, ARFGEF2, TCF3, TJP3, PCBP1, JDP2, NIPSNAP3A, CFAP100, TRIM49C, KLF3, PGK2, DAGLB, C1QTNF3, ING1, EMID1, HOXA10, IRAG1, HNRNPLL, RAB31, HS3ST2, LGALS9, CREB1,
KCNU1, COL16A1, PTPRR, PTP4A2, SMARCA5, TBC1D16, CHAC2, TBC1D2B, CRYGN, AEBP2, TRIM45, FOXO6, LRCH1, KLF7, SLF2, DMXL1, ELFN2, DERL1, SLC45A1, LAIR2, ZNF483, EBP, HIPK4, MAPDA, PRELID2,
LRRC37B, CAMTA1, PLAUR, SH2D4B, EIF4G2, SND1, POM121C, PLEKHA7, MBD3, ADGRF5, SLC52A1, MYO7B, FEZ2, SMOX, HIP1R, TBL1XR1, RALGDS, TMEM156, FBXW5, LIMCH1, MTNR1A, SVIL, RANBP9, TTC32, KALRN,
USP32, AGO4, PAIP2B, MAD1L1, SLC52A2, ZMYM5, EDN2, ARHGAP31, SLC7A1, TNS1, GET4, PGAM2, DTNA, RTL1, EPS15, RREB1, RGS17, SKIL, RNF44, NRROS, WIPF1, SNRPE, STX5, CLEC10A, TTLL9,
OXCT1, IQCF5, COG8, OPN1MW3, DDX6, NFATC1, TERF1, TLR5, HPCAL1, CCK, NID2, CLIC4, JAML, FBXO41, ALG9, ERG, TRIM51, PLPP1, NANOS2, CAMLG, SMAD3, CACNG6, ARNT, SGMS1, PLEKHG6,
GSN, DHX35, CERS5, PACC1, RPL9, TBC1D1, RGMA, TOMM70, HTR1D, SORBS2, FBXO21, YTHDF1, GRAMD2A, NDUFV3, CC2D1B, PTPA, SPIRE1, NR4A3, MAGEA11, MAGEA12, ADAMTS14, CDON, PTBP3, VILL, DDB1,
WRN, GLS, API5, CORO1C, HYCC1, RUNX3, PSMC4, MAP2K7, CLCN2, RARG, PHKB, RILPL2, NPR1, OTUD7B, NRG2, SPDEF, PLAGL1, AKT2, STAT5B, GCGR, SLC9A1, KCNJ4, P3H3, NCOA3, MYL12B,
B3GNT6, IL22RA1, PDE7B, CAP2, DHX32, ESD, GARNL3, ALX4, SLC38A10, NDST1, ADAP1, NSD2, PDE1B, POU6F1, EIF3D, PHF21A, CASP14, HHATL, ERGIC1, CNTRL, PPM1G, RAPGEF4, TAB2, IFNL1, MAGI3,
RHBG, MIPEP, SOX6, JADE2, VAPB, FAM131B, DNAJC6, TRIM49, PRG2, ARHGEF1, HNRNPR, ICOSLG, FER, NID1, MAGEA6, ADHFE1, RAB11FIP5, TRIM77, LMNA, FGF10, CARTPT, KIF11, SP7, ST3GAL1, ALKBH5,
EEIG1, ZBP1, FRMD8, STAMBP, NTAN1, CLRN1, KAT5, CDKN1B, NEDD4L, RETREG1, C4A, LILRA2, SLC35D3, AJAP1, PEX14, ELMOD2, LAPTM4A, SF1, FILIP1, LNX2, KCNK2, PTGER2, OSBP2, POU3F2, ATP8B1,
CACNA1I, MPPE1, SKOR1, TRIM43, CORO1B, CCDC43, CLSPN, AGTPBP1, MRPS25, OLAH, CENPF, SETD5, TBX21, PRDX5, PIM3, LRP1, HVCN1, CEP57L1, ZMYM6, MMD, UBE2E3, NIBAN1, AGO2, ZBTB40, SLC18A2,
PEX12, FGD2, SLA2, MAP2K3, RTP3, TMEM198, NF1, RBP1, FBXO36, ARSG, POLM, USP6, BHLHE40, SGPP1, ADPRH, SPRED2, SELENON, ANXA4, CLEC3A, PIAS1, ZC3H6, KIF13B, PM20D2, EXOSC10, ITM2C,
MTCH1, SLC1A2, TBC1D20, CCR3, ANKRD11, PHB2, OAS2, MNT, MDGA1, TCP11, AGAP1, BFSP2, LY6G6F, TBX20, MARK3, PPP1CB, ASGR1, STYXL1, NPHP4, ATG4B, CUX1, USP4, GMNN, CDC42BPB, ASAP1,
PTPN1, POM121B, MYADM, CXCR4, CCDC28A, TNIK, PLD5, NDFIP1, RELA, DIABLO, WDR76, FTO, SLC26A11, SRP19, SH2D4A, CCN5, TSLIG3B, ATP10A, LGALS9C, SERTAD2, SPG11, LGALS8, DCST1, TKTL2, LILRA1,
ARFGAP2, LHX8, DKK2, SLC35F3, SF3B1, PCMTD1, LANCL1, CD70, CD302, SRD5A2, PITPNC1, PLCB2, AASDH, SNX15, SLIT1, RAB20, GAL3ST1, ANKRD13A, GLIS1, OLFML2B, EXOSC3, ITFG1, MAP3K8, PRSS38, CHAC1,
TMEM174, MCM2, ALG1, VWA3A, PDRG1, TRIM33, SVIP, TRIM64B, NR2E1, SPSB1, FAT1, CDH5, ZCWPW1, FOXK1, LEMD1, MAP3K11, KRAS, CITED1, CHAF1B, PANK1, ARFGAP3, DNAH12, CD47, NPEPPS, HTR2A,
DIPK1B, SQOR, TOP2A, SPARC, RALY, STAT1, UQCC1, PSPH, ADAM10, GNG12, CHD1, PIGV, SMAD6, YPEL2, LRRC23, POLR2G, VEPH1, CDC73, MYL12A, SYN3, FBXL18, TRIM51G, PHYHIPL, VIL1, CDK5RAP3,
PPM1L, IRS2, STAG1, HIC2, EXOSC9, AKIRIN1, TMOD3, SP1, DHRS7C, LGALS9B, MAFG, PPIB, TMEM120B, RHOJ, GALNT6, FAM110D, CRISPLD2, IFNL2, SMURF2, TENT4A, RNF2, LRRC37A2, HMGN3, RELN, GLIS2,
LRRC37A, UIMC1, KCTD20, TIE1, SAMD4B, IRGC, RPRD2, GNAL, HAGH, HGH1, GFRA3, CHCHD5, PNMA1, GDF5, ZBTB4, ZFAND4, SLC24A1, ARFIP1, YPEL5, UBR2, ARHGAP25, CD248, ETS2, GRPEL1, MRPL20,
NEUROD2, VPS45, TRIM8, GPR45, SBNO2, GORAB, SLC25A17, ASXL1, ARHGEF7, TGFBR1, LRRC9, RTKN2, RAB30, HHEX, KLHL3, ABHD11, MTDH, PPP1R14A, KMT2C, RUNX1, GABRB3, MOB3A, HMGXB4, TUBA1A, PAFAH2,
PMEPA1, COMMD9, CEP72, TENT5B, STAT5A, JPH2, DRC8, PHYHD1, ELOVL5, MTRR, SMYD4, ZC3H12A, FAM81A, SOCS1, TTC6, CLDN25, DAB1, SPOP, USP50, GRAMD1B, SNX9, DNAJC16, OTUB1, KCNH4, ANGEL2,
DCP1A, SPTBN4, TMEM140, ACTN2, FRMD8P1, PTGER4, CLIC1, NFIA, FNBP1, LTV1, DDR1, SELL, EEF2K, TRNP1, SORCS2, ATP8A2, KDM3B, TOR1B, INO80D, IL1RAPL1, SH3PXD2A, CYRIA, MICALL1, NRG3, CNGA3,
PTPRS, OCA2, NOSTRIN, TEAD3, CSTF2T, STRADA, PSMD4, KCNB1, GRIP1, CYB5R3, OTOF, CDKAL1, EDC3, ARL4A, NNMT, ESCO1, ERCC1, SFSWAP, PAPOLG, SNX14, PSMA3, MCTP2, NAXD, GEN1, CCM2,
SYT17, TSHZ1, USP16, SSR3, MAPKAP1, IKBKE, DBH, NTNG2, FAM171A2, RANBP1, BRD8, MEF2A, GLIPR1L2, ASB8, MEX3C, TRIM43B, PRIMPOL, SEC14L1, BAIAP2L1, CAPN15, GCAT, PRRX2, ZFYVE16, DNAJC22, IMPDH1,
CDC6, GPR22, BMP6, SBF1, RTN4IP1, BEGAIN, MAGEA10, MSI1, MAEA, DAD1, ATXN2, TMEM44, LRRK1, TMEM131, IFNAR1, EIF3C, SH3BP4, STAG3, WNK4, SDHAF3, POC1A, LHFPL7, GJA10, HIGD2B, NUP107,
NAB1, KLHL5, DLX3, MAN1B1, TSLIG1, VTI1B, DEXI, ASB1, SYT11, HSD17B13, WDR45B, CMKLR1, ARFGAP1, HNF1B, POLN, MBNL3, THSD7B, LILRA3, CACNA2D3, HEATR6, BCL2L13, SIM1, HLCS, COL26A1, DMRTA1,
DRC1, MAGEA4, LEPROT, IRX3, UBE2W, ATP6V1H, DIPK1A, GPD2, ACHE, PBXIP1, NAPEPLD, PDE1A, DHRS2, NCOA5, TSPAN3, DYNC2LI1, ARHGAP26, GNAS, ETV5, PPM1H, ZEB1, CDH11, PSORS1C2, IFFO1, PLXDC2,
SIL1, RPTOR, CMTM7, DDO, USP6NL, TENT5A, DCN, ACTR3, SIX2, ARID1B, MEGF11, STAC, ST6GALNAC1, WNK2, RBM19, TWIST2, AGBL5, TMEM106A, LCP2, MYMK, MYT1, CACNA1G, ARHGAP39, BLCAP, INO80,
IL10RA, CARM1, APC2, C4B_2, TAFA3, ATP1A3, RXFP4, TEX14, CTNNA3, CELF5, APP, EIF4E3, REPS1, TIGD2, HIP1, CPN1, SNX16, SYCP2L, HMCN1, PLCD4, ZFP3, TSC1, MAGEA8, MGMT, FANCC,
RAB11FIP4, MORC3, GCM1, DOP1B, DPP10, BLVRA, FCGBP, OLFM2, TONSL, HSPB3, CYB5D2, ATP5MC3, NCKAP5, SF3A2, SLC22A6, ACAA2, KCNJ18, CYP20A1, PRPF18, STXBP1, CRIPT, RARA, KLHL17, CCDC158, CLASP2,
MPND, IFNG, CCDC90B, WWP1, ATP8B2, SMU1, TNFRSF8, RAPGEF5, ABHD10, NFAT5, BMF, RIBC2, TRAF2, OPN1MW2, RPAP2, SPESP1, XPNPEP1, IRF8, CACNA1E, MRPL38, COL13A1, CDAN1, YARS1, INTS10, NKX2-2,
YES1, GK5, USP13, ZMYM2, CATSPERB, EIF1AD, CACNB1, DMRTA2, SHC3, PACSIN3, RPS6KA4, TET2, TMEM72, PDIA6, AP1AR, MAP4K5, SNAI1, RNF220, PLEKHA6, FLT1, AIFM2, LY6G6C, FUT8, TRIO, SHROOM3,
SMC2, MAGEA9B, WDR5, SKAP2, ATP6AP2, THADA, MAGEA2B, TMEM132C, RPS6KA1, GALC, CAPG, RIC8B, GPR160, FRMD7, LPAR3, BHLHA15, BCAS1, QKI, TKT, TRIM49D1, MYOF, DBN1, AGPS, STK10, MDM2,
UBR4, SYNJ1, SLC16A11, EFHD2, STARD6, MTUS2, RLF, SYNGR1, SLC35A5, KCNJ12, SENP5, PLA2G2F, SIK3, NETO2, LZTS1, LRRC37A3, IL15, LHX2, KLF6, PNKD, ATL2, SLC44A2, TMPRSS11D, C4B, HHIP,
MAP2K2, AGK, RBM15, ETV6, EIF2B3, SAV1, TSN, RPS10, TRAP1, NMBR, FNDC4, AGBL1, SEC31A, RBM17, SLC24A2, MICALL2, ST7, PLEKHG2, RBPJ, GTPBP4, MYLK2, R3HCC1, LRRC8A, CRTAM, ANGPTL4,
AKAP13, DNPEP, PTCHD3, BCL11A, GBX1, PPP1R1C, KLF14, OTOA, CHKA, FIGNL1, FBXO32, TSPYL4, IAH1, CIBAR2, PGBD5, TRIM64, GPATCH8, DDOST, PFKP, CCDC40, AEBP1, PDPK1, SLC38A3, FDPS, CD40,
ADRA2B, LACTB, ANKRD40, ZSWIM2, EGLN3, HCRTR1, B3GALNT2, SDK1, AHDC1, MAB21L3, MTX2, CMTM8, U2AF2, IFNL3, KLHL24, FKBP9, CDC5L, TESC, GTSF1, LYPD1, INCENP, ZBTB7C, PEBP4, PABPC1, ARHGAP12,
PROK1, ASPN, GATA2, PAX8, PROX1, ABCA1, OSGIN2, DSG2, LILRB1, NRP2, SLC35A1, MYO3B, MDC1, IL31, AGRN, RBM39, MXD3, KLF10, LY75-CD302, IL1RAP, COL14A1, CRYM, CACNA1D, DPPA3, EGFL7,
THRB, TMPRSS5, TXLNG, IREB2, GJA8, IQGAP3, SNX10, HDAC4, RPL3, MYO5B, LSM14A, R3HDM2, PRSS22, CCDC92, RUFY1, LAMC1, SLC19A2, USP14, HOXB13, TFDP2, DGKG, RTN4RL2, RAI1, ADGRB2, POM121,
ZFYVE28, SEC63, MAF, FGD4, NFKB2, RAD51B, NR3C2, DIS3L2, ATP1B1, ZSCAN10, SLC6A17, DNAJC1, ALDH1B1, ZHX1, DOCK10, PARP11, HSD17B3, GSC, CACNA2D2, FNDC1, ZBTB8A, NXPH2, HACD4, USP34, BTG1,
SLC39A8, MRPS33, ATP1B2, IL31RA, CHDH, CAMK2A, GPM6B, YTHDF3, NCKAP5L, GRIK3, MAPRE2, SLC38A1, TRAFD1, BABAM2, NAE1, FAM50B, SLC39A1, RCE1, TIMM10, SCAMP4, FAM20C, FXYD4, IKZF4, LY75, TATDN2,
RASA2, BAHCC1, MAPRE3, SRRM1, ADGRD1, KDM4C, FKBP6, NAA60, LMBRD1, TRIM49B, MRAP2, USP10, PKDCC, LILRB2, ZC3H12C, BCL2L11, MAML3, TBC1D8, TRIM36, SORT1, KCNS1, NDE1, LPP, NUP88, CLCF1,
EBF1, PRKN, UGGT1, PRKDC, KAZN, CRTAC1, BMP3, MKRN4P, ZYG11A, POLE4, IFT140, OLIG3, BCAS3, SPDL1, UBE3A, TRIM2, CASTOR2, COX10, HBS1L, PREX1, NEDD9, TMEM69, RUNX2, PFN3, MSR1,
HDAC5, GHRL, SNX5, SERPINE1, GNL2, OPN1LW, ATP5MGL, IGDCC4, SLC25A20, MYH6, KIF1C, RASGRF2, MAGEA2, EEPD1, SLC35F1, FRZB, PACSIN1, SLC6A6, SMYD1, PAQR5, NTN4, AHCYL2, MKRN1, SEC24D, FBXL22,
BMP4, SLC22A16, CRYL1, TAFA2, CCNJ, NWD1, CSGALNACT1, LASP1, ATP8B4, NUF2, CEP83, CXCR5, CDC42EP4, TULP1, SCAF4, FZD9, CALCRL, ADGRV1, TRIM49D2, TUBA1B, PTPN3, KLHL12, MAGEA3, BLMH, WFDC9,
IL4, KDELR3, ASPH, SP110, EMILIN3, SLC28A1, IFNGR2, RNF149, FSTL4, DNAH2, PJA2, NSMAF, PLA2G4E, MEF2C, GPR21, CELSR1, REEP1, HNRNPH1, ADAP2, BZW1, URB2, CDC42, CDK2AP2, ALG1L2, SPEN,
NFRKB, PRKD1, DOCK3, TNS3, SLC35B4, ACOD1, RPLP1, NCOA2, CNBP, KRT83, INHBB, LMO1, PDLIM3, DMRTB1, FBF1, RCHY1, LDAF1, USP9X, NOS1AP, LMX1B, SLC13A3
